# chemoattractant activity

Organism: Xenopus tropicalis
Source: Gene Ontology annotations
Aspect: molecular function
Evidence codes: IBA biological aspect of ancestor

Providing the environmental signal that initiates the directed movement of a motile cell or organism towards a higher concentration of that signal.

Genes annotated directly: enables, IBA (5):
fgf10, scg2, vegfa, vegfb, vegfd

Identifier: GO:0042056
Parent terms: is a receptor ligand activity
